Organism: Rattus norvegicus
Source: miEAA, SM2miR mature

microRNAs (1):
- rno-miR-214-3p

microRNA set: Desflurane
